Gene-disease associations from all sources, text mining included, DisGeNET
Organism: Homo sapiens
Each line gives the genes, then the name.

SIX2, PIGN, EHMT1 -> Prominent palatine ridges
TAF1, TBX15 -> Prominent protruding coccyx
FGFR2 -> Prominent scrotal raphe
BGN -> Prominent styloid process of ulna
LMNA, ALDH18A1, ZMPSTE24, TRAF7 -> Prominent superficial blood vessels
PIGN -> Prominent superior crus of antihelix
PTH1R -> Prominent supraorbital arches in adult
PIGN -> Prominent tragus
AGPAT2, BSCL2, CAVIN1 -> Prominent umbilicus
ATP6V1A, ATP6V1E1, PPARG, ATP6V0A2 -> Prominent veins on trunk
ACTG1 -> Prominent/full/wide cheeks
POMC, MC4R -> Proopiomelanocortin Deficiency
CFP -> Properdin Deficiency, Type II
CFP -> Properdin Deficiency, Type III
CFP, AP2M1, CFH, OTC -> Properdin deficiency disease
PCCA, PCCB -> Propionicaciduria
IHH, PLA2G6, PIGN, TMEM87B -> Proportionate shortening of all digits
DNMT3A -> Proportionate tall stature
CSF3, TTPA -> Proprioceptive Disorders
PCSK1, GH1 -> Proprotein Convertase 1 3 Deficiency
FGF8, PSEN1 -> Prosopagnosia
OXTR -> Prosopagnosia, hereditary
PTGS1 -> Prostaglandin-Endoperoxide Synthase 1 Deficiency, Platelet
AR, FOLH1, NRP2, CD274 -> Prostate Acinar Adenocarcinoma
ERBB2 -> Prostate Basal Cell Carcinoma
EHBP1 -> Prostate Cancer, Hereditary, 12
MSMB -> Prostate Cancer, Hereditary, 13
IL10, TNF -> Prostate Cancer, Hereditary, 4
HOXB13 -> Prostate Cancer, Hereditary, 9
KLK3 -> Prostate Leiomyosarcoma
DPYSL3, OPCML -> Prostate Lymphoma
AR, EGFR, ERBB2 -> Prostate Phyllodes Tumor
ALK, DCTN1, IL1B -> Prostate Stromal Proliferation of Uncertain Malignant Potential
EDN1, WWP1, SMURF1, SMURF2 -> Prostate cancer metastatic to bone
MYC, TP53 -> Prostate cancer stage C
KLK3 -> Prostate cancer stage D
KLK3 -> Prostate nodule
KLK3, TLR4, SMUG1 -> Prostatic Infection
BCL2 -> Prostatic Obstruction
CYP19A1, VDR -> Prostatic disorders (excl infections and inflammations)
